# small sacral vertebrae

Organism: Mus musculus
Source: Mouse Genome Informatics, Mammalian Phenotype annotations of single-gene genotypes

reduced size of any or all of the bony segments of the spine located posterior to the lumbar vertebrae and anterior to the caudal vertebrae

Genes whose perturbation gives this phenotype (5):
- Chuk (conserved helix-loop-helix ubiquitous kinase): Chuk<tm1Mka>/Chuk<tm1Mka> PMID:10195896
- Cpap (centrosome assembly and centriole elongation protein): Cpap<tm1a(EUCOMM)Wtsi>/Cpap<tm1a(EUCOMM)Wtsi> PMID:23166506
- Gt(ROSA)26Sor (gene trap ROSA 26, Philippe Soriano): Gt(ROSA)26Sor<tm3(tetO-EGFP,-RNAi:T)Bgh>/Gt(ROSA)26Sor PMID:22995555
- Ror2 (receptor tyrosine kinase-like orphan receptor 2): Ror2<tm1Ymi>/Ror2<tm1Ymi> PMID:14745966
- sno (snubnose): sno/sno PMID:782223

Identifier: MP:0004657
Synonyms: decreased sacral vertebra size; reduced sacral vertebra size
Parent terms: is a abnormal sacral vertebrae morphology
